Organism: Homo sapiens
Source: SMPDB, Enrichment Map gene sets

Genes (47):
ABCC8, ABCC9, ADRB1, ALG10B, ATP1A1, ATP1A2, ATP1A3, ATP1A4, ATP1B1, ATP1B2, ATP1B3, ATP1B4, ATP2A2, CACNA1C, CACNA1G, CACNA1H, CACNA2D2, CACNB1, CHRM2, DLG1, FXYD2, HCN4, KCNA5, KCND3, KCNE1,
KCNE2, KCNH2, KCNIP2, KCNJ11, KCNJ2, KCNJ3, KCNJ4, KCNJ5, KCNJ8, KCNK1, KCNQ1, PLN, PRKACA, PRKAR1A, RYR2, SCN5A, SLC8A1, SNTA1, SNTB1, SNTB2, TPM1, TPM2

Pathway: Levobunolol Action Pathway
Identifier: SMP0000666
